Organism: Rattus norvegicus
Source: Rat Genome Database disease ontology annotations
Evidence codes: ISO sequence orthology

Genes annotated directly (10):
- Abca4 (ATP binding cassette subfamily A member 4): ISO from ClinVar PMID:11017087
- Crh (corticotropin releasing hormone): ISO from CTD PMID:2563132
- Dnah11 (dynein, axonemal, heavy chain 11): ISO from ClinVar PMID:25741868
- Dsp (desmoplakin): ISO from ClinVar PMID:20400443
- Eng (endoglin): ISO from ClinVar PMID:17576681
- Mybpc3 (myosin binding protein C3): ISO from ClinVar PMID:17576681
- Palb2 (partner and localizer of BRCA2): ISO from ClinVar PMID:25741868
- Scn2a (sodium voltage-gated channel alpha subunit 2): ISO from ClinVar PMID:25741868
- Stag1 (STAG1 cohesin complex component): ISO from ClinVar
- Tmem43 (transmembrane protein 43): ISO from ClinVar PMID:25741868

Further genes annotated to more specific terms (42):
Agt, Cpb2, Apoa4, Edn1, F7, Rbp4, Bdkrb2, Tnfrsf11b, Spp1, Selp, Mthfr, Mmp1, Ppbp, Pten, Tlr4, Itih4, Adrb1, Itgam, Icam1, Mir21, Plau, Tnf, Mir146a, Adrb2, Ace,
Crp, Avp, Txn1, Serpinc1, Abcc6, Kcnj8, Bdnf, Mir126a, Mmp9, Pappa, Akt1, Hmgcr, Agtr1a, Itga2, Bdkrb1, Mir155, Sod3

Disease: Chest Pain
Pressure, burning, or numbness in the chest.
Identifier: DOID:9003674
Synonyms: Chest Pains; Precordial Catch; Precordial Catch Syndrome; Texidor's Twinge; Texidor Twinge
Parent terms: is a Pain
Child terms with annotated genes: Angina Pectoris (42)
